# CERULENIN

Organism: Homo sapiens
Source: Probes & Drugs

Targets (12):
- ALDH1A1 (aldehyde dehydrogenase 1 family member A1): biochemical pActivity 4.4
- ERVW-4 (endogenous retrovirus group W member 4): biochemical pActivity 5.6
- ERYA: inhibitor; covalent
- F13A1 (coagulation factor XIII A chain): covalent; biochemical pActivity 4.74
- FABB: inhibitor; covalent
- FABF: inhibitor; covalent
- FABH: inhibitor
- FAS2: inhibitor; covalent
- FASN (fatty acid synthase): inhibitor; biochemical pActivity 5.06; cellular pActivity 4.66
- MAPT (microtubule associated protein tau): biochemical pActivity 4.62
- PTGS1 (prostaglandin-endoperoxide synthase 1): biochemical pActivity 4.81
- THRB (thyroid hormone receptor beta): biochemical pActivity 4.5
